Organism: Homo sapiens
Source: Harmonizome dataset GAD Gene-Disease Associations
Set type: disease
Association: gene-disease associations curated from genetic association studies
Measurement: genetic association by data aggregation from genome-wide association and other genetic association studies

Genes (9):
ERBB2 DPF3 CDH1 AXIN2 NRXN3 IRF6 ANKS6 CDH2 GART

Set: cleft lip; cleft palate; tooth abnormalities
disease cluster belonging to disease group developmental (Genetic Association Database)
